Organism: Canis lupus familiaris
Source: Gene Ontology annotations
Aspect: biological process
Evidence codes: IEA electronic annotation

Genes annotated directly (1):
- HSD17B10 (hydroxysteroid 17-beta dehydrogenase 10): involved in, IEA

Further genes annotated to more specific terms (1):
HSD17B6

GO term: brexanolone metabolic process
The chemical reactions and pathways by which living organisms transform brexanolone.
Identifier: GO:0062173
Synonyms: allopregnanolone metabolic process; allopregnanolone metabolism; allotetrahydroprogesterone metabolic process; allotetrahydroprogesterone metabolism; brexanolone metabolism
Parent terms: is a steroid metabolic process; is a ketone metabolic process
Child terms with annotated genes: brexanolone catabolic process (1)
